increased level of nuclear tRNA processing intermediates with 3' extensions
Schizosaccharomyces pombe, PomBase single-locus phenotype annotations

A cell phenotype observed in the vegetative growth phase of the life cycle in which the amount of any tRNA processing intermediates with 3' extensions measured in the nucleus is higher than normal.

Identifier: FYPO:0002581
Synonyms: increased level of nuclear tRNA processing intermediates with 3' extensions during vegetative growth
Parent terms: is a altered tRNA or precursor level during vegetative growth; is a increased ncRNA level during vegetative growth

Genes whose perturbation gives this phenotype (1):
- trz1 (3' tRNA-processing endonuclease tRNAse Z L2 Trz1): trz1-1 (unknown, Not assayed or wild type, gel electrophoresis) PMID:23928301
